# Irregular vertebral endplates

Organism: Homo sapiens
Source: Enrichr library DisGeNET
Set type: genes associated with a disease
Resource: https://www.disgenet.org

Genes (20):
ACP5, B3GALT6, CHST3, COL10A1, COL11A1, COL2A1, COL9A1, COL9A2, COL9A3, COMP, EIF2AK3, GNPAT, GORAB, KIF22, NANS, PAPSS2, RNU4ATAC, SLC29A3, SLC39A13, ZBTB20
